GO term: phospholipase C-activating dopamine receptor signaling pathway
Species: Danio rerio
Database: Gene Ontology annotations
Description: A phospholipase C-activating receptor G protein-coupled receptor signaling pathway initiated by dopamine binding to its receptor on the surface of a target cell, and ending with the regulation of a downstream cellular process, e.g. transcription.
Identifier: GO:0060158
Parent terms: is a phospholipase C-activating G protein-coupled receptor signaling pathway; is a G protein-coupled dopamine receptor signaling pathway
Aspect: biological process
Evidence codes: IBA biological aspect of ancestor

Genes annotated directly (3):
- gna14a (G protein subunit alpha 14a): involved in, IBA
- gna15.2 (G protein subunit alpha 15, tandem duplicate 2): involved in, IBA
- gna15.4 (G protein subunit alpha 15, tandem duplicate 4): involved in, IBA
